GO term: medial cortical node
Species: Schizosaccharomyces pombe
Database: Gene Ontology annotations
Description: A component of the cell division site that contains the mid1, cdr2, wee1, klp8, and blt1 proteins, and is involved in contractile ring localization. Medial cortical node complexes appear as cortical dots in the middle of the cell during interphase, and function to recruit other ring components in early mitosis.
Identifier: GO:0071341
Synonyms: mid1p medial cortical dot; midsome
Parent terms: is a cellular anatomical structure; part of medial cortex
Child terms with annotated genes: Cdr2 medial cortical node complex (4)
Aspect: cellular component
Evidence codes: EXP inferred from experiment; IDA direct assay

Genes annotated directly (17):
- rng2 (IQ motif containing GTPase activating protein): is active in, IDA (existence overlaps mitotic interphase) PMID:14602073; IDA PMID:16864655; IDA (existence overlaps mitotic M phase) PMID:21376595
- cdr1 (serine/threonine protein kinase (NIM1 family) Cdr1/Nim1): is active in, IDA (existence overlaps mitotic G2 phase) PMID:19474789; IDA (existence overlaps mitotic G2 phase) PMID:19474792; IDA (existence overlaps mitotic interphase) PMID:19474792; IDA PMID:24508166
- myo2 (myosin II heavy chain myo2): is active in, IDA (existence overlaps mitotic M phase) PMID:10769212; IDA (existence overlaps mitotic interphase) PMID:14602073; IDA PMID:16864655; IDA PMID:22918943; 1 more
- pdk1 (serine/threonine protein kinase Ppk21/Pdk1): is active in, IDA (existence overlaps mitotic M phase) PMID:15857958
- rlc1 (myosin II regulatory light chain Rlc1): is active in, IDA (existence overlaps mitotic interphase) PMID:14602073; IDA PMID:16864655; IDA PMID:22918943
- gef2 (RhoGEF Gef2): is active in, IDA (existence overlaps mitotic interphase) PMID:23349808; IDA PMID:23966468
- cdc12 (cytokinetic formin Cdc12): is active in, IDA PMID:16864655; IDA (existence overlaps mitotic M phase) PMID:21422229; IDA PMID:22918943
- cdc15 (F-BAR domain protein Cdc15): is active in, IDA PMID:16864655; IDA (existence overlaps mitotic M phase) PMID:21422229
- blt1 (ubiquitin domain-like protein Blt1): is active in, IDA (existence overlaps mitotic G2 phase) PMID:19474789; IDA (existence overlaps mitotic G2 phase) PMID:19474792; IDA PMID:22918943; IDA (existence overlaps mitotic interphase) PMID:23349808; 2 more
- cdr2 (serine/threonine protein kinase Cdr2): is active in, IDA (existence overlaps mitotic G2 phase) PMID:19474789; IDA (existence overlaps mitotic G2 phase) PMID:19474792; IDA (existence overlaps mitotic interphase) PMID:19474792; IDA (existence overlaps mitotic interphase) PMID:23349808; 3 more
- cdc4 (myosin II light chain cdc4): is active in, IDA (existence overlaps mitotic interphase) PMID:14602073; IDA PMID:16864655; IDA PMID:21376595
- wee1 (protein kinase Wee1): is active in, IDA (existence overlaps mitotic G2 phase) PMID:19474789; IDA PMID:19474792; IDA PMID:24508166
- klp8 (kinesin-like protein Klp8): is active in, IDA PMID:19474789; IDA PMID:24508166; IDA PMID:31276301
- mid1 (anillin-related medial ring protein Mid1): is active in, IDA (existence overlaps mitotic interphase) PMID:14602073; IDA PMID:16864655; IDA (existence overlaps mitotic G2 phase) PMID:19474789; IDA PMID:22918943; 2 more
- nod1 (protein Nod1): is active in, IDA (existence overlaps mitotic interphase) PMID:23349808; EXP PMID:23966468
- dma1 (mitotic spindle checkpoint ubiquitin ligase Dma1): is active in, IDA PMID:29975113; EXP (existence overlaps mitotic prometaphase) PMID:34674264
- sec2 (guanyl-nucleotide exchange factor Sec2): is active in, IDA PMID:27630265

Further genes annotated to more specific terms (1):
arf6
